Gene list: Lung V2 (HLCA)-ann Level 3-Dendritic Cells
Species: Homo sapiens
Database: Enrichr library Azimuth 2023
Set type: marker genes of a cell type
Resource: https://azimuth.hubmapconsortium.org/

Genes (9):
GPR183, HLA-DMA, HLA-DPA1, HLA-DPB1, HLA-DQA1, HLA-DQB1, HLA-DRB1, ITGB2, MS4A6A
